Relations of Homo sapiens KMT2A in MSigDB transcription factor motif sets, through Pathway Commons

KMT2A has its expression controlled by ARNT; CUX1; EBF2; ESRRA; FOXA1; FOXO4; HNF1A; KLF12; MAF; MAX; MAZ; MSX1; MYB; MYC; MYOD1; NHLH1; PAX4; REPIN1; SREBF1; SRY; STAT3; UBP1.